Organism: Homo sapiens
Source: Enrichr library Reactome Pathways 2024
Set type: genes taking part in a curated pathway
Resource: https://reactome.org/download-data

Genes (143):
- ABI1 (abl interactor 1)
- ABI2 (abl interactor 2)
- ABL1 (ABL proto-oncogene 1, non-receptor tyrosine kinase)
- ACTB (actin beta)
- ACTG1 (actin gamma 1)
- ACTR2 (actin related protein 2)
- ACTR3 (actin related protein 3)
- ARPC1A (actin related protein 2/3 complex subunit 1A)
- ARPC1B (actin related protein 2/3 complex subunit 1B)
- ARPC2 (actin related protein 2/3 complex subunit 2)
- ARPC3 (actin related protein 2/3 complex subunit 3)
- ARPC4 (actin related protein 2/3 complex subunit 4)
- ARPC5 (actin related protein 2/3 complex subunit 5)
- BAIAP2 (BAR/IMD domain containing adaptor protein 2)
- BRK1 (BRICK1 subunit of SCAR/WAVE actin nucleating complex)
- BTK (Bruton tyrosine kinase)
- CD247 (CD247 molecule)
- CD3G (CD3 gamma subunit of T-cell receptor complex)
- CDC42 (cell division cycle 42)
- CFL1 (cofilin 1)
- CRK (CRK proto-oncogene, adaptor protein)
- CYFIP1 (cytoplasmic FMR1 interacting protein 1)
- CYFIP2 (cytoplasmic FMR1 interacting protein 2)
- DOCK1 (dedicator of cytokinesis 1)
- ELMO1 (engulfment and cell motility 1)
- ELMO2 (engulfment and cell motility 2)
- FCGR1A (Fc gamma receptor Ia)
- FCGR2A (Fc gamma receptor IIa)
- FCGR3A (Fc gamma receptor IIIa)
- GRB2 (growth factor receptor bound protein 2)
- HSP90AA1 (heat shock protein 90 alpha family class A member 1)
- HSP90AB1 (heat shock protein 90 alpha family class B member 1)
- IGH (immunoglobulin heavy locus)
- IGHG1 (immunoglobulin heavy constant gamma 1 (G1m marker))
- IGHG2 (immunoglobulin heavy constant gamma 2 (G2m marker))
- IGHG3 (immunoglobulin heavy constant gamma 3 (G3m marker))
- IGHG4 (immunoglobulin heavy constant gamma 4 (G4m marker))
- IGHV1-2 (immunoglobulin heavy variable 1-2)
- IGHV1-46 (immunoglobulin heavy variable 1-46)
- IGHV1-69 (immunoglobulin heavy variable 1-69)
- IGHV2-5 (immunoglobulin heavy variable 2-5)
- IGHV2-70 (immunoglobulin heavy variable 2-70)
- IGHV3-11 (immunoglobulin heavy variable 3-11)
- IGHV3-13 (immunoglobulin heavy variable 3-13)
- IGHV3-23 (immunoglobulin heavy variable 3-23)
- IGHV3-30 (immunoglobulin heavy variable 3-30)
- IGHV3-33 (immunoglobulin heavy variable 3-33)
- IGHV3-48 (immunoglobulin heavy variable 3-48)
- IGHV3-53 (immunoglobulin heavy variable 3-53)
- IGHV3-7 (immunoglobulin heavy variable 3-7)
- IGHV3-9 (immunoglobulin heavy variable 3-9)
- IGHV4-34 (immunoglobulin heavy variable 4-34)
- IGHV4-39 (immunoglobulin heavy variable 4-39)
- IGHV4-59 (immunoglobulin heavy variable 4-59)
- IGHV7-81 (immunoglobulin heavy variable 7-81 (non-functional))
- IGKC (immunoglobulin kappa constant)
- IGKV1-12 (immunoglobulin kappa variable 1-12)
- IGKV1-16 (immunoglobulin kappa variable 1-16)
- IGKV1-17 (immunoglobulin kappa variable 1-17)
- IGKV1-33 (immunoglobulin kappa variable 1-33)
- IGKV1-39 (immunoglobulin kappa variable 1-39)
- IGKV1-5 (immunoglobulin kappa variable 1-5)
- IGKV1D-12 (immunoglobulin kappa variable 1D-12)
- IGKV1D-16 (immunoglobulin kappa variable 1D-16)
- IGKV1D-33 (immunoglobulin kappa variable 1D-33)
- IGKV1D-39 (immunoglobulin kappa variable 1D-39)
- IGKV2-28 (immunoglobulin kappa variable 2-28)
- IGKV2-29 (immunoglobulin kappa variable 2-29)
- IGKV2-30 (immunoglobulin kappa variable 2-30)
- IGKV2D-28 (immunoglobulin kappa variable 2D-28)
- IGKV2D-30 (immunoglobulin kappa variable 2D-30)
- IGKV2D-40 (immunoglobulin kappa variable 2D-40)
- IGKV3-11 (immunoglobulin kappa variable 3-11)
- IGKV3-15 (immunoglobulin kappa variable 3-15)
- IGKV3-20 (immunoglobulin kappa variable 3-20)
- IGKV3D-20 (immunoglobulin kappa variable 3D-20)
- IGKV4-1 (immunoglobulin kappa variable 4-1)
- IGKV5-2 (immunoglobulin kappa variable 5-2)
- IGLC1 (immunoglobulin lambda constant 1)
- IGLC2 (immunoglobulin lambda constant 2)
- IGLC3 (immunoglobulin lambda constant 3 (Kern-Oz+ marker))
- IGLC6 (immunoglobulin lambda constant 6)
- IGLC7 (immunoglobulin lambda constant 7)
- IGLV
- IGLV1-36 (immunoglobulin lambda variable 1-36)
- IGLV1-40 (immunoglobulin lambda variable 1-40)
- IGLV1-44 (immunoglobulin lambda variable 1-44)
- IGLV1-47 (immunoglobulin lambda variable 1-47)
- IGLV1-51 (immunoglobulin lambda variable 1-51)
- IGLV10-54 (immunoglobulin lambda variable 10-54)
- IGLV11-55 (immunoglobulin lambda variable 11-55 (non-functional))
- IGLV2-11 (immunoglobulin lambda variable 2-11)
- IGLV2-14 (immunoglobulin lambda variable 2-14)
- IGLV2-18 (immunoglobulin lambda variable 2-18)
- IGLV2-23 (immunoglobulin lambda variable 2-23)
- IGLV2-33 (immunoglobulin lambda variable 2-33 (non-functional))
- IGLV2-8 (immunoglobulin lambda variable 2-8)
- IGLV3-1 (immunoglobulin lambda variable 3-1)
- IGLV3-12 (immunoglobulin lambda variable 3-12)
- IGLV3-16 (immunoglobulin lambda variable 3-16)
- IGLV3-19 (immunoglobulin lambda variable 3-19)
- IGLV3-21 (immunoglobulin lambda variable 3-21)
- IGLV3-22 (immunoglobulin lambda variable 3-22)
- IGLV3-25 (immunoglobulin lambda variable 3-25)
- IGLV3-27 (immunoglobulin lambda variable 3-27)
- IGLV4-3 (immunoglobulin lambda variable 4-3)
- IGLV4-60 (immunoglobulin lambda variable 4-60)
- IGLV4-69 (immunoglobulin lambda variable 4-69)
- IGLV5-37 (immunoglobulin lambda variable 5-37)
- IGLV5-45 (immunoglobulin lambda variable 5-45)
- IGLV6-57 (immunoglobulin lambda variable 6-57)
- IGLV7-43 (immunoglobulin lambda variable 7-43)
- IGLV7-46 (immunoglobulin lambda variable 7-46)
- IGLV8-61 (immunoglobulin lambda variable 8-61)
- LIMK1 (LIM domain kinase 1)
- MAPK1 (mitogen-activated protein kinase 1)
- MAPK3 (mitogen-activated protein kinase 3)
- MYH2 (myosin heavy chain 2)
- MYH9 (myosin heavy chain 9)
- MYO10 (myosin X)
- MYO1C (myosin IC)
- MYO5A (myosin VA)
- MYO9B (myosin IXB)
- NCK1 (NCK adaptor protein 1)
- NCKAP1 (NCK associated protein 1)
- NCKAP1L (NCK associated protein 1 like)
- NCKIPSD (NCK interacting protein with SH3 domain)
- NF2 (NF2, moesin-ezrin-radixin like (MERLIN) tumor suppressor)
- PAK1 (p21 (RAC1) activated kinase 1)
- PTK2 (protein tyrosine kinase 2)
- RAC1 (Rac family small GTPase 1)
- SYK (spleen associated tyrosine kinase)
- VAV1 (vav guanine nucleotide exchange factor 1)
- VAV2 (vav guanine nucleotide exchange factor 2)
- VAV3 (vav guanine nucleotide exchange factor 3)
- WAS (WASP actin nucleation promoting factor)
- WASF1 (WASP family member 1)
- WASF2 (WASP family member 2)
- WASF3 (WASP family member 3)
- WASL (WASP like actin nucleation promoting factor)
- WIPF1 (WAS/WASL interacting protein family member 1)
- WIPF2 (WAS/WASL interacting protein family member 2)
- WIPF3 (WAS/WASL interacting protein family member 3)

Set: Regulation Of Actin Dynamics For Phagocytic Cup Formation
